Organism: Sus scrofa
Source: miEAA, miRBase Seed family mature

microRNAs (1):
ssc-miR-9806-5p

microRNA set: CUCGCUG
